Organism: Homo sapiens
Source: Harmonizome dataset CCLE Cell Line Gene Expression Profiles
Set type: cell line
Association: gene-cell line associations by differential expression of gene across cell lines
Measurement: gene expression by microarray

High expression (528):
LDLRAD4, NUSAP1, TRAJ41, NLGN4X, PDCD7, LPIN2, TRAPPC8, TSLIG3B, RB1, PRKX, ZFX, XIST, LEF1, SMCHD1, PHLPP1, CD72, GABPB1-IT1, RNF138, VPS13C, KCNJ2, ZNF236, STIM2, C21orf58, SON, ARK2N,
TTC39C, RCBTB1, CTDSPL2, SCARF1, PIGB, LOC646214, TMEM106A, CDKN2B-AS1, SERBP1, SCAF4, NOG, HMGB1, PIAS2, KNL1, DIS3L, PAXBP1, PFKL, CEP192, DPP8, IPCEF1, KCNJ2-AS1, ERG, ABHD17B, ADGRF3, PTGR3,
VAT1L, TBC1D14, MEF2A, ICOSLG, SMAD4, ADAM10, PIAS1, ZSCAN29, DYRK1A, TYMS, KIF11, FRMD4B, LOC100505549, MIS18BP1, TRAPPC10, HVCN1, ZNF609, TCTN1, TSIX, TRH, PIK3CG, LOC100130100, RRN3P3, SEH1L, RTF1,
CCDC69, PLCH1, KMT2E, TCL1A, TEP1, AP4E1, FAM76B, HIVEP2, UBE2G2, BRWD1, DRICH1, IGHV1-69, RBM12, BRCA2, USP16, TCF12, ZCCHC7, FAM117B, SMC1A, SIN3A, TMPO, UBASH3B, SCML4, LOC389906, SNRPD1,
RUNX1-IT1, OSR2, E2F8, RCBTB2, PBRM1, TMEM221, STK38, TRPM7, SMG1, APPL1, FRMPD1, IREB2, LOC100130503, C18orf54, HDHD2, DCLRE1C, RRP1B, ATRNL1, PCLAF, GABPA, ATP5PF, IFNA10, BTG1, ZNF70, CMTM8,
IKZF2, RTKN2, KCNK9, LOC100130458, KDM5A, LOC100506459, BTBD1, SETX, TTF1, VPS4B, FAM111A, OR7D2, VPREB1, LOC100128751, MCM3AP, GAB1, TLE4, HAUS1, CLSPN, CBX5, ZNF709, HMG20A, PTGDR, BUB1B, DICER1,
LOC283693, SFPQ, P2RY8, DGKE, MDM2, RNF125, KCNK12, SMAD2, PRKCE, ZSWIM6, SUV39H2, ZSCAN30, PAN3, RFC5, ZNF217, RFX7, PAN3-AS1, HSF5, MME, BUB3, ZCCHC2, WWC3, ZNF519, WDR76, RAD51,
ATM, EBF1, CEP76, TRAV12-1, CBFB, ZBED1, HERC1, CRAMP1, APOBEC3G, RASGRP1, ZNF24, ARPP21, ZNF749, ANP32A-IT1, IGLL1, CDK9, ZBTB14, ALDH5A1, RSBN1, N4BP2, SRSF3, MKI67, PAG1, TOP2A, MIS18A,
LCN10, STARD9, RALBP1, QRSL1, CNOT6L, ZNF490, RBM11, HPS4, GLT1D1, FLT3, SAG, ROCK1, DGKD, PRDX1, KAT6B, SLC8A1, FAM107B, WDR7, ZNF107, SLC35E3, ZNF37A, ZNF367, RAD9B, FLT1, XRCC2,
LIN54, LGR5, PIK3AP1, CNTRL, BLNK, SLTM, EVI2A, FLT4, ZNF626, BCL2, LAT2, LOC728175, HMHB1, RFWD3, MED13L, ZNF22, USP8, YPEL1, LRRC2, B3GNT2, MEX3C, S1PR3, TRAC, RGL1, ZNF439,
ELAC1, INO80, CAPSL, BLOC1S6, IGHV3-72, CD22, TOP2B, PRR29, LPAR5, HIPK1, PARP16, FCGR3B, C9orf40, DONSON, ZC3H12D, JMJD7, PCNT, LOC100288637, CCDC81, P2RX1, CBLB, MIB1, CLTC-IT1, NIBAN3, EVI2B,
ABRACL, BRIP1, GEN1, SPCS2, ICE2, LOC100130950, TRAV9-2, LRRC34, CRYZL1, IL7R, E2F2, KDM6A, ZBTB21, TASL, BCL11A, TMEM123, SF1, VAPA, HMGB2, SETD4, UPF2, WIPF1, TRAPPC2, IER3IP1, CHAF1B,
EIF2S3, PA2G4, CCDC62, ZNF271P, PHTF1, ZFP36L1, HNRNPR, SREK1, SMARCA5, MTF2, AFG3L2, PTPN2, DOCK8, RSL24D1, PUM2, LINC00597, ZRSR2, ELOVL5, KDM5C, HNRNPA3, AASS, CD19, AK9, EIF1AX, TAS2R4,
BRCA1, CKAP2L, PPP2R5C, YTHDC1, RIPPLY3, RBBP8, SPG11, MYOM1, DCK, ZNF682, DUT, MAPRE2, DNTT, AEBP1, TAS2R13, KIF15, INSR, GCHFR, RCSD1, CATSPER2, CD1C, EPC1, LRRC8C-DT, CD164, NCF4,
ZNF100, NKTR, CDK6, KIF20B, N4BP2L2-IT2, VPS13A, DAGLB, LCN8, MEF2C, AKAP17A, ZNF738, ABHD3, B4GALT6, NSUN7, MATK, AQR, KIF16B, UBQLN3, LRRFIP1, MIER3, ZNF57, CCDC152, PTPRE, KDSR, MED4,
NRIP1, SLC7A3, LOC441179, PIKFYVE, ARIH1, CSN1S1, CLEC14A, ZNF407, BARD1, MROH9, IDH2, BAHD1, BLM, OTUD1, SYNCRIP, FANCD2, MACROH2A1, LMNB1, ZNF770, GREB1, E2F3, RAG2, FAIM, CEP68, ARHGAP11A,
BACH2, DDHD1, CMTM2, INO80D, PIK3R1, EDEM1, KCNAB3, VPS13B, NFATC1, IRAG2, VSIG10, DYM, KLRA1P, OPALIN, CCND3, OR51I2, U2AF1, N4BP3, PCF11, MDM4, TEC, CLIP2, NPAT, POLQ, CLECL1,
PTGER4, TICRR, MTMR10, ELF1, CD58, CD1A, NUP43, SLC22A16, GOLGA2P5, SCAI, CCDC117, ZNF644, LOC100130219, CLK1, ZNF814, SP3, ARL11, GANC, SRSF10, PCGEM1, AGO4, LRRC70, CLEC2D, LINC00324, HNRNPDL,
PIGN, FPGS, PRPF38A, BACH1, EWSR1, CTC1, SNHG5, PTK2B, LNPEP, CDCA7, ARGLU1, IRGQ, CREBZF, TRIM69, RMI1, BMP2K, PHF11, MYB, ZHX2, MRAP, SMAP1, SLAIN1, SEC63, KANK3, BCLAF1,
PSMG2, TPGS2, RNMT, CENPC, TGFBR2, SLC35D1, HLA-DQB1, CD200, RUNX1, APBB2, MSL2, KANK2, AFM, GTSF1L, MILR1, OFD1, SP1, ESCO1, PPP1R16B, SH2D4B, ZNF501, NRF1, OR2B6, LOC401320, ZNF681,
USP4, CABS1, NIN, NEIL1, POLA1, SETDB2, ZBTB7C-AS2, INCENP, CD52, DCAF17, CNOT8, DNA2, NUP153, CCDC78, ADAT1, HNRNPK, CPSF6, GATD3, CCDC88A, POLE3, SMC5, SFXN2, ENTPD1, DGKH, C3orf62,
FANCI, ST8SIA5, SSBP2

Low expression (214):
C8orf82, TMEM38B, SYAP1, TMEM63B, OGG1, MTX2, PTGIS, PLCZ1, NBR1, TPMT, INSL6, PDLIM2, LINC00028, DEXI, SSX1, NDUFS2, CCNYL2, AMPD1, PLA2R1, CHI3L1, CKMT2, TRMT5, LOC283914, FDX2, CAPZA3,
SMIM29, ICAM5, RTL5, PLD3, TPCN1, SEPTIN10, NQO2, SLITRK2, TACR1, TBC1D12, YIF1A, ERVW-1, ACTR10, MINK1, TFG, AMZ2P1, RNF148, ABCC10, PDLIM5, PLEKHG4B, EXOSC4, INSC, MINPP1, SLC19A2, ATP6V0A1,
ZNF205, RPS6KC1, ATOX1, TCIM, SLC35E1, APBB1, TSEN34, ATP6V1B1, EEIG1, SURF4, SLC38A6, TTC28-AS1, PIAS3, ASNS, ECE1, TG, NDFIP2, C1orf122, ZNF334, B9D1, ALDH3A2, CNIH4, SH3GL1, DZIP1L, SPMAP2,
OSGIN1, INTU, MTCH1, PAK4, KIF3B, VPS37C, TMEM145, HAX1, ANAPC13, PHOX2A, PCDHA10, RNF7, CD63, TRAV26-2, LOC100505978, TLCD1, GRM8, CYC1, MANBAL, U2AF1L4, TFAP2D, RYK, CBY1, SNX7, ARL6,
PTPRS, LOC100505666, SFTA1P, SLC35A4, NR2F2, SLC47A1, UGGT2, DST, PSMC4, SLC35B1, AKT1S1, UBE2H, NOL3, ZBTB38, DHCR24, TSPYL3, PPP1R11, MYO1C, VTI1B, THSD7B, COA8, HNRNPLL, GOLGA5, TM2D2, RAB1A,
ARPC1A, C1orf53, DOCK6, PPP1R2C, DENND2B, SLC38A4, BRI3, LAMP2, LMNA, SEC61A1, WDR35, TBC1D9, NFS1, ARC, NSDHL, TOR1B, MT1M, BHLHE40, ARMC7, GDE1, AP2S1, TMEM208, FTH1, ALKBH6, DYNLT1,
SMPD1, DGAT2, SDHAF3, THBS2, CHMP2A, GNPDA1, TUBG1, GUK1, HSPA4L, PLXNA1, CD276, PTGES2, COL17A1, DNAH14, SYCE1, SNX3, MTMR11, UNC13B, MOCS1, SWI5, FAM3A, SEC11C, ITGB6, NTMT1, FHAD1,
CLEC12A, TACO1, SDR16C5, TNFAIP1, SLC22A23, CEACAM8, ATXN1, SERPINB7, SERTAD3, PLEKHA1, SLC7A11, OR3A2, KCNA10, YIPF3, ATP6V0C, TMUB2, S1PR2, DCTN2, SCD, DNAJB2, FIS1, SPSB2, PGRMC1, MAN1B1, C1GALT1C1,
MSI1, COPB2, PCDHB15, RILPL1, ASCL2, SSPOP, SLC26A11, GPHN, REXO2, THEM4, B4GALT3, DLGAP4, AMZ2, TEF

Gene set: MHHCALL2
disease: leukemia, pre-B cell (Cell Line Ontology, CLO_0007715)
